# LINC00928

Organism: Homo sapiens
Source: Enrichr library lncHUB lncRNA Co-Expression
Set type: genes whose expression correlates most with the named gene across public RNA-seq samples
Resource: https://amp.pharm.mssm.edu/lnchub/

Genes (100):
ADAM22, ADGRL3, AMER2, APBA2, APC2, ASIC1, ATAT1, BCAN, CACNG7, CADM2, CASTOR3P, CDH10, CDH20, CLASP2, CRB1, CTNND2, DCLK2, DENND5A, DISP3, DLL3, DSCAM, DSCAML1, EPHB1, FAM168A, FAM181B,
FCHSD2, FXYD6, GALNT13, GPM6A, GPM6B, GRIA3, GRIA4, GRID2, GRIK4, KCND2, KCNN3, KIF1B, KIF21B, KLRC3, LHFPL3, LRRTM3, LSAMP, LUZP2, MAP2, MAPT, MIR9-1HG, MTSS2, NCAM1, NKAIN4, NLGN2,
NOVA1, NRXN2, OLIG1, OLIG2, OPHN1, PCDH15, PCDHGA1, PCDHGA10, PCDHGA11, PCDHGA12, PCDHGA2, PCDHGA3, PCDHGA4, PCDHGA5, PCDHGA6, PCDHGA7, PCDHGA8, PCDHGA9, PCDHGB1, PCDHGB2, PCDHGB3, PCDHGB4, PCDHGB5, PCDHGB6, PCDHGB7,
PCDHGC3, PCDHGC4, PCDHGC5, PEA15, PHLPP1, PHYHIPL, PURG, QKI, RAP2A, RFTN2, RND2, SCD5, SCN1A, SEPTIN3, SHD, SHISA7, SMOC1, SOX8, SYT11, TCF12, THRA, TMOD2, TRIM9, ZDHHC22, ZEB1
